Organism: Mus musculus (genes given as human orthologs)
Source: Harmonizome dataset Allen Brain Atlas Adult Mouse Brain Tissue Gene Expression Profiles
Set type: tissue
Association: gene-tissue associations by differential expression of gene across tissues
Measurement: gene expression by in situ hybridization

High expression (500):
OR6S1, ALOXE3, FSIP1, WASF3, YES1, SAMD11, PPY, NDUFA1, ZNF800, ZNF616, TMEM221, ZNF467, LRIT1, GABRR2, RCN3, TKTL2, ZNF804B, C2CD4C, CTNNB1, OPLAH, UBQLN2, ADAMTS9, DOCK11, CPLX3, CASP2,
ELP4, MAB21L4, TIPE1, ATP7B, LOC102723903, PDE3A, ZFP41, RNF144A, OR6N1, OR13J1, SMC4, GALNT14, KBTBD4, ITGA8, CD3G, HNRNPU, CXXC4, ABO, CIB1, STX3, SPECC1L, NEK8, P2RX2, PIGC, PCED1B,
DYDC1, CLEC4G, ZFPM2, CYP4A11, STMND1, DESI2, DDO, HAPSTR1, IRGC, SLC12A5, ADAM28, SEPTIN1, OTUB2, EGFLAM, ITGAD, AXIN2, OR1L6, IGFALS, KDM4D, SIRT1, SOX14, GPAM, ID3, CCDC178, MYO1H,
CHCHD4, MINPP1, NPNT, SLC27A3, LOXL2, HOATZ, INTS12, CIDEA, SLC66A1, C17orf75, GABRR1, BCLAF3, CFLAR, KLHL28, SERPINA11, LAMC2, TRPM7, OR3A3, HOXD4, POFUT1, ZNF354B, KRT6B, CASP8, RAB33A, POLR3B,
CLPP, LYPD6, EYA1, TBX22, ELMOD2, ZC4H2, OR5J2, PTX4, IGSF3, KRT71, SIN3A, RHBDL3, ALX4, HS1BP3, PKHD1, KRTCAP3, TLCD2, NUDT16L1, SLFN5, TRIM10, ZNF566, TEX11, KCNN4, KCTD14, FAM229B,
KHDRBS2, CCDC71L, SP1, ACER3, RPL27, WDR73, CDCA3, SRD5A1, LIMS2, ZNF558, TNFSF18, SLC61A1, RAD23B, ERICH6B, CHRNA9, FSIP2, NUDT19, C14orf119, AQP2, C5AR2, CDHR1, CCR8, KRT36, SACK1G, CLEC12B,
WDR27, SMARCA4, DPY19L2, SMC1A, PCDHA7, ADAP2, H2AC15, TYRP1, TERB2, SERPIND1, CDC25B, MAGEB18, FAT4, OR4N5, TMEM39A, OR52D1, RSPH14, FOXF2, ATOH8, NYX, EQTN, PGC, YIPF7, C7, FBXL7,
USP40, ITGA7, INPP5D, CHLSN, PARM1, PIK3CB, NR2C2, OR9A2, ZC3H7B, CCL25, FAM162B, ATP5MC1, MARCHF4, SPO11, MRGPRX4, PAM, DENND4C, MARCHF9, AGMO, CXorf66, POLR2A, PRKAG3, UGT2B7, MSS51, GRXCR1,
PLEK, CA5B, GRK4, C19orf18, TCHHL1, ARHGAP29, PTPN13, RORB, GPR141, SWSAP1, ANGPT4, SLC7A11, SPTBN4, DOCK7, C4orf36, NUBP2, SSPN, ADPGK, NUDT22, MZT1, MMP14, PRCP, CHRNA3, ADCY8, UBA1,
NFKB2, SLC10A5, NAA50, C14orf93, DEPDC1, NXN, HTRA2, ZNF462, COL25A1, MYOC, ZNF385A, IGSF8, SLC39A4, C1orf198, DNM2, COP1, ZNF91, KRTAP15-1, MYOCD, TIPRL, MEGF6, GPR179, CCDC38, SRSF11, ACOT9,
UBL4B, EPHA10, LAS1L, MAP2K2, ZNF780B, CDNF, RDM1, LINGO2, HP, CDH7, EPPIN, PADI1, HEMK1, RAMP1, MNMIP1, CATSPERD, NHERF4, LSR, KPNA6, EDEM2, C9orf85, ZNF565, PATL2, LOC101928761, PLA2G4B,
DDIT3, RUMY1, JPH2, RGS13, NEU3, SH3BP2, SORCS1, CPEB2, MIER3, LACC1, GC, TNFRSF11A, FERMT2, CSTPP1, RHOBTB2, GALNTL6, ADGRF4, KRT31, BMP5, CIITA, GTF3A, TM9SF1, MAF1, FCGBP, FAM151B,
ARHGAP10, MYBPHL, GPR33, MLYCD, SOX18, FLVCR1, RAG2, CNNM1, ASF1A, RIN3, OXGR1, MSR1, PPFIA1, HLA-A, ADNP, KCND3, CLCN7, SHLD1, DCPS, EDN1, LCN9, VSIG4, NFE2L1, DPP3, ATXN3,
MMP2, MGRN1, ANO1, POLR2H, GPR161, MPL, OTX2, MRC1, RHOC, KCNG2, MYOD1, ERG, MAPK8IP3, CCDC97, MYF5, SERPINB12, CEP57, ARNT, PREX2, FYB1, KREMEN1, AGTRAP, PRSS58, TRIM6-TRIM34, IK,
TREM1, B3GNT4, GLMN, MTRF1L, POLQ, SMAD6, YOD1, IQCK, VAMP3, CPSF6, SRARP, NAP1L3, CPNE8, OR6A2, BCAR3, CXCL14, SLC35F4, RS1, NSL1, MEIS3, SYCP2, MS4A3, ALAS2, GJA3, ASIC4,
SOCS3, CEP112, TLN2, FANCI, RBPMS, KMT2E, TRIM31, SSC4D, MAMDC2, CYP4F12, TXNDC8, LRRK1, RHCG, ALOX12B, TMEM106B, ZCCHC24, HSPBAP1, UACA, OR2V2, SLC38A5, NPL, LPXN, PHLDB2, IGDCC3, CSRNP3,
PADI2, AGO2, NCF2, LOC100506944, POLB, IL4R, OR1S1, LRP1, PGGT1B, KIRREL1, SCARF1, DCST1, ZNF260, KLF12, COL4A5, C11orf68, PITX1, CLCN2, KLF6, PRG2, GDPGP1, TAF9B, SERPINF2, TMEM81, BRIX1,
NALCN, RFX7, SLC39A8, MBD4, SLC35D1, TBC1D25, CYTL1, GLIPR2, PDCD4, OR1D2, STAT5A, CD34, SLC19A3, OR4Q3, KLB, CD69, ZBTB35, SPOPL, BHLHE40, PAK4, CYTH4, SPAG5, ATR, ANXA1, SNTG1,
ISYNA1, IFNG, PIM3, HVCN1, CDH24, FKBP15, TRA2A, SOX15, MEOX1, MTM1, TXLNG, MAFF, VSIG1, TCEAL7, KIAA0232, LHFPL6, BRICD5, PRSS27, STRA13, MEIOC, SLC22A25, FLRT1, VTI1A, PLA2G3, CST7,
TMEM52, ACTN2, MPP7, ZNF799, C9orf40, NRG3, HNF4G, DDX56, FANCC, PM20D2, IBA57, MYO6, GUCY2D, SAP30BP, NFKBIL1, PIRT, EBI3, TEX44, LCTL, ZNF778, FCGRT, KCND1, COLGALT1, RFT1, APH1B

Low expression (792):
CD8B, IL1A, TMA16, MRPS12, CWC25, LAD1, CAMSAP1, PRKCZ, ZNF654, EPS15L1, COL4A4, MARVELD2, ASCC2, OS9, CYTIP, CCDC137, CIAO2A, USP48, FRZB, WNT4, IFT52, DSC2, XRCC6, LAT, ABCD4,
C3orf38, OMA1, COPB2, WNT7A, NUP43, CD3E, APOM, ACADS, UPP2, CLOCK, CCRL2, TP53INP1, MVD, DNAJA4, SYTL3, ZFAND5, POC5, CGRRF1, RDH12, NHLRC3, C1QTNF6, ZBTB48, PSMA8, SERPINB13, NFE2L2,
SMG5, LINS1, MGAT4A, L2HGDH, VIL1, GRIN3B, CLPTM1L, CRHR2, TIMM17A, GNAZ, THOP1, METTL6, NAA16, FOXI1, COL4A2, DNAJC16, GINS4, PAICS, HLCS, WDHD1, CDH16, PTPRT, RABL2A, PHOSPHO2, COMTD1,
LCMT1, FGF20, GALNT11, BFAR, GOLGA4, TRIM25, C19orf47, OLFML2B, LDLRAP1, NCSTN, SPRYD4, MRPL46, NBR1, LARP1, FAM162A, TFF3, RPS13, AGPAT3, MSLN, DUT, WNT3, KGD4, PHOX2B, USP16, TDRD6,
BACE2, NEGR1, TFAP2A, CRB1, HHATL, OSGIN1, AKTIP, DHCR7, AKAP8, PDSS2, FOXD3, SLC4A8, PABPC4, SAMD4B, DYNLT4, AURKB, IPO13, VPS72, ACTN4, RPS6KB1, MYO1G, FASTKD4, PLET1, CLDN8, FOXB1,
FBXO8, CHST9, CDC42BPG, WNT11, NMB, RCSD1, VKORC1L1, CFAP68, CDA, MAPRE1, ELK1, TSPAN4, VPS54, ASCC3, TRMT5, SLC13A1, SNRNP27, TTC12, EFCAB7, AQP9, APOL6, YEATS2, XDH, B3GNT8, RUNX1,
ATG4A, ELF2, GHRHR, APH1A, THRA, F2, NUDT1, GDAP2, GPR84, REEP4, TM7SF3, SLCO1A2, SYT6, SLC5A2, CEP68, WIF1, YAP1, PCDH17, CCDC181, BUB1B, SEMA5B, PELI3, ZBED5, C1orf116, MARCO,
VSIG2, FAM178B, LRRIQ4, ALK, ENO4, TRMT6, PLBD1, ISLR2, SFRP2, KTI12, STEAP4, RBBP6, E2F4, OXT, LHX4, MCEE, PLIN1, C14orf180, WBP4, BID, PRELID3B, AAMDC, NUDT21, EMC6, PAX8,
NT5DC2, GTF2H2, BAG2, LAPTM5, CDC34, MRPS28, HOXC11, TBXAS1, XIRP1, AGFG2, MOB3A, PDZK1IP1, GPR65, PEX14, CORIN, ERICH6, SYT4, NFKBIE, MICAL2, TASP1, DMBX1, ZNF691, GBX2, UBXN11, DNAJB4,
RWDD2B, ZHX3, ODF2L, BNIP1, TEKT3, CARD11, JKAMP, FBXL4, SNX8, ANKRD16, POLR3C, DSG1, ACOXL, FSCN2, PIAS4, SLAMF7, TSHR, HIP1, POPDC3, NLE1, GNPNAT1, RYR3, PFDN1, POLD2, E4F1,
MCRS1, ARHGAP5, LMX1B, CHCHD5, ZNF226, FRRS1, ABRACL, ZKSCAN8, CNR2, FGD3, IRF6, RNF139, DHRS7, TEX10, LIG1, GLB1L2, DDX19B, CLTB, RAMP3, ADAMTS19, SLC26A8, VASH2, NEK2, MRPL52, MLF1,
UBIAD1, KRTAP13-2, SBNO1, CLIC5, CDC25A, HDC, NELFE, TMEM205, SLC45A3, ALOX5AP, TGFBRAP1, GNPDA1, GASK1A, CRTC2, FOXM1, SLC35A4, FIMP1, MPEG1, P2RX3, TMEM39B, DNASE1, NPHP4, RNF138, ATP6V0A1, ERCC4,
ELOC, TMEM87A, HAUS8, ARL5B, TRIM24, ITGA3, FAM149B1, NAPEPLD, HINFP, CCND2, AURKC, INTS3, CNIH2, TFPI2, PTPRM, IL18BP, REXO2, CNOT1, ABHD5, SLC36A4, ABRAXAS2, PDGFA, NGFR, CDCA7, GPR35,
EI24, CASK, SIGLEC1, STBD1, WNT3A, TRAPPC2L, ZC3H8, SLC34A2, SAA1, CDC42EP1, EIF4A3, EFNA3, PCNA, CHEK1, RMND1, HEPACAM, N4BP2L1, BAMBI, KRT23, PRKCA, CD274, LTO1, EARS2, CREM, LMAN2L,
GLS, DTYMK, G3BP1, ATP5PF, NVL, BCL7B, BBOX1, AP1M2, ITGB1BP1, EGF, CMC1, SHROOM1, CDH3, SIRT5, CFAP77, CCDC146, PPM1D, DCAF10, EZH2, PNPO, SLC41A3, SF3A1, TRHR, SCARA5, ARF3,
ATM, STN1, TXNRD3, COX15, NUF2, MAGEH1, ZSCAN21, WDSUB1, GBP3, CPLX4, GLIS2, CREB1, TIMM50, ZBTB39, RALA, HARS1, GDPD3, GBA1, BARD1, ZNF362, NDUFAF1, CAMK1D, HCRT, GCNT1, SMIM8,
SLC16A6, RUNX3, MAPKAP1, CALN1, DBH, HMG20B, HEXD, FGF21, HACD1, ABRA, RPP14, MBD3L1, CMTM7, FBLN7, CUTC, SCAND1, TXN, SLC12A8, NDFIP2, SMPDL3A, LCK, CHAD, USO1, RETREG1, NPAT,
FIGN, TMC6, IL17RB, PLA2G2C, TAS1R2, CCL19, WNT7B, KLHL25, EVA1C, MIA, LGALS8, MEF2B, TECTA, SLC31A1, GHRL, TTLL12, ARMH3, DNAH10, KCTD5, TFF1, YBEY, DAP, EFNA4, PDCD11, NAB1,
GJB5, GSDMA, MFNG, HSD17B13, HSD3B7, RAF1, ATP10B, CRLS1, RNASEH2C, VSX2, SEMA4A, SH3BP5, CDKN2D, PCTP, AP3S1, SLC39A9, ARSI, ADCY6, TRMT10C, DENND10, F11R, PRXL2C, EGR4, CANT1, JAML,
SLC2A10, GCC2, TFPT, TEKT1, CISD2, IKZF3, NOP10, CDRT4, ODAPH, KPNA3, TOMM6, PAOX, LRP5, THOC3, FGL2, DND1, SOX11, DPYSL4, ISG20L2, MMP19, KITLG, CARM1, DCAF17, FZD4, CPSF3,
PFKFB2, NUDT15, RXRB, SETD5, APPBP2, TLR2, SZT2, SPINDOC, DPH7, MYO5B, ADAM7, NSD1, PPP1R7, AGA, C1QBP, MCTP1, TTLL3, ENOX2, ZNF488, GTF2H4, GPATCH1, LOC102723545, TYR, ESYT1, XXYLT1,
BAHCC1, CHML, CRH, PROZ, UGT2B28, SPRTN, C15orf40, JMJD8, GMPS, CST5, TMED1, MRPL32, AR, OTP, CRK, VAV2, SPINK5, UBE2A, HPGDS, GNRH1, SLC16A14, DNAH5, PRKCSH, MTHFD1L, OSTC,
LMO2, TMED4, ESR1, HES1, TMEM147, ARMH4, ENTR1, RPL18A, BRAT1, TBC1D14, LIPT1, FAHD1, PSTPIP2, MAPK14, PEX2, PTH2R, WNT10B, DEPP1, MTF2, ADCK1, C2CD2, GSS, NIPSNAP3A, GNAT1, TUBGCP4,
KIN, CASP6, PGLYRP2, TCEA3, SEMA4D, CTNNBIP1, TAP2, HAX1, KISS1R, ADM, ARHGDIG, HSF2BP, DYRK1A, ADAMTS1, NAA10, MRPL12, NUCB2, BCKDK, CCNA2, TRPV6, ZNF410, ARHGDIA, MAP2K3, CALML4, CDHR3,
TRIM6, STK17B, CCHCR1, RARS2, ATIC, FAM241B, PRR15L, TMEM218, SLC17A8, TMEM186, ANKRD49, CS, NHLH1, NOL3, ARL4A, NDUFS6, FEM1A, MKRN1, RTN2, RIOX2, ENTPD5, RNF224, UBE2G2, DPM3, SETD4,
ZPR1, ZFAND2A, COMMD8, LRTM1, ZFAND2B, TIPIN, ETV3, PCOLCE2, FETUB, SMIM20, NOL11, TMEM72, STC2, SENP8, PRPF3, LIAS, HAUS3, ZDHHC13, USP25, ERICH1, RPN1, UGT1A3, FHAD1, POMGNT2, SLC9A4,
PAFAH2, PIP5K1B, SLC29A1, TSPAN10, COPS8, MTAP, TPO, RNF115, ENSA, KCTD9, ENTPD6, STEAP1, ORMDL1, ZNF773, DNAJB11, ABCB11, WEE2, GSTM4, PIPOX, PEAK1, AANAT, TRIR, SEPTIN14, GOT1L1, FKBP8,
HSD3B2, KLHL24, SWI5, ADRM1, TATDN1, PRMT9, RCCD1, VAT1, ZFP42, ZNF830, ASXL3, USH1C, PTGER2, ZNF423, KHK, LAP3, FTSJ3, MED23, GPHN, ZZEF1, ZNF750, ABHD2, NLRP5, CLDN1, SEL1L,
PPP1R3G, TCTA, DNAI4, TEAD2, ELMOD3, AADAC, CRB2, GRPR, GRIN2C, LRRN2, KIF26B, DCAF5, ARG1, ABHD3, KDM2B, SERPINI2, DDAH2, EIF2B4, RNF128, PPOX, AP1M1, NRTN, GGT1, RAD54L, SLC19A2,
PCGF6, PRC1, BCL7C, MRPL30, C11orf96, ILKAP, ZNF202, SOX5, PLEKHA1, COX10, GCC1, UPK1A, ODAD3, SPACA4, ZFC3H1, SLC37A1, DNAH2, IKBKG, SLC16A10, PLAAT3, R3HDML, TUBB4A, NASP, FEZ2, TBATA,
HTR1B, GPAA1, SRPX, SMYD4, RFK, LRRIQ1, RPS12, KLHL26, KLHL21, ERLEC1, CLEC1B, ZCCHC8, ZZZ3, ACACA, AGBL2, HS3ST1, BCL2L13, DSG2, ST6GALNAC4, ATG2A, SH3BP5L, GNG13, AQP11, ZMYND10, TMLHE,
KCNMB3, FGF3, TXNDC9, TRIM27, MMP3, GCH1, GSR, RTP1, CACNG1, C19orf25, BTN1A1, PLCH1, SH3TC2, TMEM125, SACK1B, B4GALT5, WDR55

Gene set: Superior colliculus, superficial gray layer
Layer of the superior colliculus, lying just deep to the outermost stratum zonale (Carpenter, A Core Text of Neuroanatomy, 3rd ed., 1985, pg 175) (Uber Anatomy Ontology, UBERON_0006120)
